# response to superoxide (GO:0000303)

Organism: Caenorhabditis elegans
Source: WormEnrichr library Coexpression Predicted GO Biological Process 2018
Set type: genes predicted for the term from their co-expression with genes already linked to it

Genes (137):
- dhod-1 (Dihydroorotate dehydrogenase (quinone), mitochondrial)
- ddb-1 (DNA damage-binding protein 1)
- gst-10 (Glutathione S-transferase P 10;glutathione transferase)
- ucr-1 (Cytochrome b-c1 complex subunit 1, mitochondrial;Peptidase M16 C-terminal domain-containing protein)
- gst-1 (Glutathione S-transferase P)
- coq-1 (All trans-polyprenyl-diphosphate synthase PDSS1)
- pek-1 (Eukaryotic translation initiation factor 2-alpha kinase pek-1)
- zer-1 (Zyg eleven-related protein 1)
- mml-1 (BHLH domain-containing protein;Protein WBSCR14 homolog)
- gfm-1 (Elongation factor G, mitochondrial)
- gon-2 (LSDAT_euk domain-containing protein;Transient receptor potential channel)
- idi-1 (isopentenyl-diphosphate Delta-isomerase)
- vps-26 (Vacuolar protein sorting-associated protein 26)
- hpd-1 (4-hydroxyphenylpyruvate dioxygenase)
- cdr-4 (CaDmium Responsive)
- rpn-7 (26S proteasome non-ATPase regulatory subunit 6)
- prmt-5 (Protein arginine N-methyltransferase 5)
- ZK524.4 (SNF-related serine/threonine-protein kinase)
- aars-2 (Alanine--tRNA ligase, cytoplasmic)
- emb-8 (NADPH--cytochrome P450 reductase)
- ncl-1 (B box-type domain-containing protein;B-box type zinc finger protein ncl-1;RING-type E3 ubiquitin transferase)
- iars-1 (Isoleucine--tRNA ligase, cytoplasmic)
- mrp-2 (ABC-type glutathione-S-conjugate transporter)
- let-92 (Serine/threonine-protein phosphatase 2A catalytic subunit)
- coq-8 (Atypical kinase coq-8, mitochondrial)
- mnk-1 (MAP kinase-interacting serine/threonine-protein kinase mnk-1)
- drap-1 (Transcription factor CBF/NF-Y/archaeal histone domain-containing protein)
- moc-1 (MoaB/Mog domain-containing protein)
- wdr-12 (Ribosome biogenesis protein WDR12 homolog)
- ari-2 (putative E3 ubiquitin-protein ligase ariadne-2)
- efk-1 (Eukaryotic elongation factor 2 kinase)
- nipi-3 (Protein nipi-3)
- unc-108 (Ras-related protein Rab-2)
- cap-1 (F-actin-capping protein subunit alpha)
- Y54E10A.11 (E3 ubiquitin-protein ligase listerin)
- lfe-2 (Inositol-trisphosphate 3-kinase homolog)
- atf-7 (Transcription factor atf-7)
- pos-1 (RNA-binding protein pos-1)
- adm-4 (Disintegrin and metalloproteinase domain-containing protein 17 homolog)
- vps-29 (Vacuolar protein sorting-associated protein 29)
- mboa-2 (O-acyltransferase;diacylglycerol O-acyltransferase)
- mrp-1 (ABC-type glutathione-S-conjugate transporter)
- prdx-2 (Peroxiredoxin prdx-2)
- dnj-10 (DnaJ homolog dnj-10)
- nuo-4 (Deoxynucleoside kinase domain-containing protein;NADH dehydrogenase)
- C55B6.1 (Carbohydrate kinase FGGY C-terminal domain-containing protein;Glycerol kinase)
- gars-1 (Glycine--tRNA ligase)
- cps-6 (Endonuclease G, mitochondrial)
- parg-2 (Poly(ADP-ribose) glycohydrolase 2)
- ppm-2 (putative protein phosphatase 2C T23F11.1)
- ric-7 (CRAL-TRIO domain-containing protein;DUF1336 domain-containing protein;uncharacterized protein)
- aap-1 (SH2 domain-containing protein)
- ubc-1 (Ubiquitin-conjugating enzyme E2 1)
- cap-2 (F-actin-capping protein subunit beta)
- cpna-3 (VWFA domain-containing protein)
- ZK632.4 (putative mannose-6-phosphate isomerase)
- acl-9 (Phospholipid/glycerol acyltransferase domain-containing protein)
- ppk-3 (1-phosphatidylinositol-3-phosphate 5-kinase)
- arx-2 (Actin-related protein 2)
- F01G4.6 (Phosphate carrier protein, mitochondrial)
- ran-3 (Regulator of chromosome condensation)
- algn-12 (Dol-P-Man:Man(7)GlcNAc(2)-PP-Dol alpha-1,6-mannosyltransferase)
- asp-8 (Peptidase A1 domain-containing protein)
- K10C3.5 (Elongation factor-like 1;Tr-type G domain-containing protein)
- haf-7 (HAlF transporter (PGP related))
- cert-1 (Ceramide transfer protein)
- fath-1 (Fatty acid 2-hydroxylase)
- T25B9.9 (6-phosphogluconate dehydrogenase, decarboxylating)
- natc-2 (N-terminal methionine N(alpha)-acetyltransferase NatC)
- mef-2 (MEF2 transcription factor homolog)
- nobh-1 (RNA-binding protein NOB1)
- arx-1 (Actin-related protein 3)
- daf-4 (Cell surface receptor daf-4;Serine/threonine-protein kinase receptor;receptor protein serine/threonine kinase)
- ctsa-4.1 (Serine carboxypeptidase ctsa-4.1)
- crn-2 (Deoxyribonuclease TATDN1)
- trpp-8 (Trafficking protein particle complex subunit 8)
- coq-2 (4-hydroxybenzoate polyprenyltransferase, mitochondrial)
- lap-1 (Leucine aminopeptidase 1)
- zipt-1 (Zrt (ZRT), Irt- (IRT-) like Protein Transporter)
- C04E12.4 (PAW domain-containing protein)
- eif-2A (Eukaryotic translation initiation factor 2A)
- tatn-1 (Tyrosine aminotransferase)
- mak-1 (MAP kinase-activated protein kinase mak-1)
- C17C3.1 (Acyl-coenzyme A thioesterase 8)
- nhr-49 (NR LBD domain-containing protein;Nuclear hormone receptor family member nhr-49)
- F30F8.9 (Letm1 RBD domain-containing protein)
- F46B6.6 (Tr-type G domain-containing protein)
- ztf-8 (C2H2-type domain-containing protein)
- Y57G11C.33 (Ras modification protein ERF4)
- drp-1 (Dynamin-1-like protein drp-1)
- F25B4.7 (ADP/ATP translocase)
- dyci-1 (WD_REPEATS_REGION domain-containing protein)
- rpt-4 (putative 26S proteasome regulatory subunit 10B)
- hrg-7 (Aspartic protease 10)
- fbxl-1 (F-box/LRR-repeat protein fbxl-1)
- wdr-23 (DDB1- and CUL4-associated factor 11 homolog)
- yars-1 (Tyrosine--tRNA ligase)
- R05D3.12 (DNA topoisomerase 2;Putative DNA topoisomerase 2, mitochondrial)
- F56D2.5 (RBR-type E3 ubiquitin transferase)
- cri-3 (Conserved regulator of innate immunity protein 3)
- mak-2 (MAP kinase-activated protein kinase mak-2)
- sars-1 (putative serine--tRNA ligase, cytoplasmic)
- dnj-9 (J domain-containing protein)
- oga-1 (protein O-GlcNAcase)
- riok-3 (Serine/threonine-protein kinase RIO3)
- dbt-1 (Lipoamide acyltransferase component of branched-chain alpha-keto acid dehydrogenase complex, mitochondrial)
- pcs-1 (Glutathione gamma-glutamylcysteinyltransferase)
- irg-2 (Protein irg-2)
- ymel-1 (ATP-dependent zinc metalloprotease YME1 homolog)
- cth-2 (Putative cystathionine gamma-lyase 2)
- Y70G10A.3 (Solute carrier organic anion transporter family member)
- acl-11 (Phospholipid/glycerol acyltransferase domain-containing protein)
- folt-1 (Folate transporter 1)
- sgt-1 (SGTA homodimerization domain-containing protein)
- haf-3 (ABC transmembrane type-1 domain-containing protein)
- phb-2 (Mitochondrial prohibitin complex protein 2)
- kgb-1 (GLH-binding kinase 1)
- tin-44 (putative mitochondrial import inner membrane translocase subunit tin-44)
- F18H3.4 (Lebercilin domain-containing protein)
- copd-1 (putative coatomer subunit delta)
- ulp-4 (Ubiquitin-like protease 4)
- ace-2 (Carboxylic ester hydrolase)
- pyk-1 (Pyruvate kinase)
- gst-4 (Glutathione S-transferase 4)
- eipr-1 (EARP-interacting protein 1)
- adss-1 (Adenylosuccinate synthetase)
- ipla-2 (Intracellular phospholipase A2)
- hmgr-1 (3-hydroxy-3-methylglutaryl coenzyme A reductase)
- apy-1 (Apyrase apy-1)
- cox-15 (EOG090X04TT)
- rpn-3 (26S proteasome non-ATPase regulatory subunit 3)
- tag-151 (Pre-rRNA-processing protein TSR1 homolog)
- vhp-1 (Tyrosine-protein phosphatase vhp-1;protein-tyrosine-phosphatase)
- got-2.2 (Aspartate aminotransferase)
- tax-6 (Serine/threonine-protein phosphatase 2B catalytic subunit)
- cebp-1 (CCAAT/enhancer-binding protein homolog 1)
- mvb-12 (Multivesicular body subunit 12A)
